ceramide catabolic process
Homo sapiens, miEAA, miRPathDB GO Biological process mature

microRNAs (1):
- hsa-miR-191-5p
